GO term: regulation of calcineurin-NFAT signaling cascade
Species: Danio rerio
Database: Gene Ontology annotations
Description: Any process that modulates the frequency, rate or extent of the calcineurin-NFAT signaling cascade.
Identifier: GO:0070884
Synonyms: regulation of calcineurin-NFAT signalling cascade
Parent terms: is a regulation of calcineurin-mediated signaling
Regulates: regulates calcineurin-NFAT signaling cascade
Child terms with annotated genes: negative regulation of calcineurin-NFAT signaling cascade (1); positive regulation of calcineurin-NFAT signaling cascade (2)
Aspect: biological process
Evidence codes: IBA biological aspect of ancestor

Genes annotated directly (1):
- efhb (EF-hand domain family, member B): involved in, IBA

Further genes annotated to more specific terms (3):
fhl2b, lmcd1, wu:fc13h05
